Wnt Signaling Pathway(Homo sapiens)
Homo sapiens, Harmonizome dataset WikiPathways Pathways 2014

Link: http://www.wikipathways.org/instance/WP428_r79854
Set type: pathway

Genes (60):
- DVL2 (dishevelled segment polarity protein 2)
- PRKCH (protein kinase C eta)
- WNT3 (Wnt family member 3)
- WNT6 (Wnt family member 6)
- GSK3B (glycogen synthase kinase 3 beta)
- FZD10 (frizzled class receptor 10)
- WNT4 (Wnt family member 4)
- PRKCB (protein kinase C beta)
- CCND3 (cyclin D3)
- CSNK1E (casein kinase 1 epsilon)
- WNT16 (Wnt family member 16)
- RAC1 (Rac family small GTPase 1)
- AXIN1 (axin 1)
- WNT2B (Wnt family member 2B)
- LDLR (low density lipoprotein receptor)
- PRKD1 (protein kinase D1)
- MYC (MYC proto-oncogene, bHLH transcription factor)
- WNT7B (Wnt family member 7B)
- PLAU (plasminogen activator, urokinase)
- PRKCG (protein kinase C gamma)
- PRKCI (protein kinase C iota)
- PRKCD (protein kinase C delta)
- WNT3A (Wnt family member 3A)
- FZD8 (frizzled class receptor 8)
- FOSL1 (FOS like 1, AP-1 transcription factor subunit)
- FZD5 (frizzled class receptor 5)
- FZD6 (frizzled class receptor 6)
- PRKCZ (protein kinase C zeta)
- MAPK10 (mitogen-activated protein kinase 10)
- WNT2 (Wnt family member 2)
- WNT5A (Wnt family member 5A)
- FRAT1 (FRAT regulator of Wnt signaling pathway 1)
- JUN (Jun proto-oncogene, AP-1 transcription factor subunit)
- FZD3 (frizzled class receptor 3)
- PRKCE (protein kinase C epsilon)
- APC (APC regulator of Wnt signaling pathway)
- RHOA (ras homolog family member A)
- PAFAH1B1 (platelet activating factor acetylhydrolase 1b regulatory subunit 1)
- PRKCA (protein kinase C alpha)
- WNT11 (Wnt family member 11)
- MAPK9 (mitogen-activated protein kinase 9)
- SFRP4 (secreted frizzled related protein 4)
- DVL3 (dishevelled segment polarity protein 3)
- CTNNB1 (catenin beta 1)
- WNT10A (Wnt family member 10A)
- PRKCQ (protein kinase C theta)
- DVL1 (dishevelled segment polarity protein 1)
- FZD1 (frizzled class receptor 1)
- CCND2 (cyclin D2)
- FBXW2 (F-box and WD repeat domain containing 2)
- WNT5B (Wnt family member 5B)
- CCND1 (cyclin D1)
- WNT1 (Wnt family member 1)
- FZD9 (frizzled class receptor 9)
- FZD7 (frizzled class receptor 7)
- PPP2R5C (protein phosphatase 2 regulatory subunit B'gamma)
- WNT10B (Wnt family member 10B)
- WNT7A (Wnt family member 7A)
- PPP2R5E (protein phosphatase 2 regulatory subunit B'epsilon)
- FZD2 (frizzled class receptor 2)
